Organism: Caenorhabditis elegans
Source: Alliance of Genome Resources disease annotations
Evidence codes: IEA electronic annotation

Associated genes (1):
- gsr-1 (Glutathione reductase, mitochondrial): marker via orthology, IEA based on GSR (Hsa)

Disease: diabetic cataract
A cataract that is characterized by loss of lens transparency secondary to hyperglycemia related to diabetes mellitus.
Identifier: DOID:13328
Parent terms: is a cataract; is a Diabetes Complications
